Organism: Homo sapiens
Source: Enrichr library Virus-Host PPI P-HIPSTer 2020
Set type: human proteins that interact, or are predicted to interact, with a virus or viral protein
Resource: http://phipster.org/

Genes (19):
ATM, STAT1, YWHAG, SFN, YWHAB, BAG3, RB1, BRCA1, GRB2, HSPA4, SRC, RBL2, RBL1, YWHAE, ESR1, YWHAZ, STAT3, YWHAH, YWHAQ

Gene list: Human betaherpesvirus 5 membrane protein US16 (gene: US16)
